pentose-phosphate shunt, oxidative branch
Macaca mulatta, Gene Ontology annotations

The branch of the pentose-phosphate shunt which involves the oxidation of glucose 6-P and produces ribulose 5-P, reduced NADP+ and carbon dioxide (CO2).

Identifier: GO:0009051
Synonyms: oxidative branch, pentose pathway; oxidative pentose phosphate pathway; pentose phosphate pathway, oxidative branch; pentose phosphate shunt, oxidative branch; pentose-phosphate pathway, oxidative branch
Parent terms: is a NADPH regeneration; is a carbohydrate derivative metabolic process; part of pentose-phosphate shunt
Aspect: biological process
Evidence codes: IBA biological aspect of ancestor; IEA electronic annotation

Genes annotated directly (4):
- G6PD (glucose-6-phosphate dehydrogenase): involved in, IBA; IEA
- H6PD (hexose-6-phosphate dehydrogenase/glucose 1-dehydrogenase): involved in, IBA; IEA
- PGD (phosphogluconate dehydrogenase): involved in, IBA; IEA
- PGLS (6-phosphogluconolactonase): involved in, IEA; IBA
